Transcription factor: DRAP1 (DR1 associated protein 1)
Species: Homo sapiens
Database: ChEA3 tissue library, muscle
Content: genes co-expressed with the factor in samples of this tissue

Co-expressed genes (300):
RPS6KA4, MPG, GFUS, ASL, CFAP184, BRMS1, GIPC1, AP1S1, WDR46, GUK1, GSTO1, POLR2L, EMP3, NCLN, RAB35, SIRT6, SLC35B2, DPP3, SNAPC2, CIB1, STX10, GSS, MYDGF, COPE, IKBKG,
RHOC, NACC1, GMPPA, ARPC4, ITPA, CAPN1, RER1, TBCB, CHMP1A, SART1, FAM53A, TRADD, DDA1, RPUSD1, TPD52L2, GNAI2, GAS2L1, ELOVL1, TRAPPC3, CAVIN3, CANT1, ERCC2, TRIR, YIF1B, CLIC1,
ERGIC1, CCDC137, YIPF3, ACD, ACOT7, COPRS, ARPC1B, AP2M1, HARS1, COTL1, GPX1, NELFE, SMIM29, EXOSC4, B3GAT3, FXYD5, OTUD5, PFN1, TRMT61A, NIBAN2, FKBP2, YIF1A, RAB5C, CREB3, PFDN6,
CFL1, TRAPPC14, ATAD3A, AP2S1, ARHGDIA, ADISSP, CLTA, TNFRSF12A, RRP9, WDR1, SDF4, YKT6, FDX2, CAPNS1, TSPAN17, SMPD2, TRIP6, JOSD2, P4HB, PES1, SLX9, ISY1-RAB43, TMEM256-PLSCR3, RMDN3, SRXN1,
HPS6, DTD1, B4GALT7, PPP4C, FTSJ1, FAM174C, BAX, LRRC59, UBE2Z, BLOC1S4, KXD1, RCN3, BORCS8-MEF2B, TMED9, DNLZ, SNX8, CAPZB, CYBA, MFSD12, RIC8A, SHC1, MZT2B, TRIM26, MGAT1, RALB,
FKBP1A, SPRYD3, CLEC11A, PHF23, EDF1, MAPK11, SNX17, TMEM222, FLYWCH2, TFE3, APRT, HGS, GNB2, EIPR1, DPM2, FKBP8, PPP1R11, TPRA1, UXS1, APMAP, PLCB3, DOK1, WIPI2, TSPAN4, S100A16,
RGS19, DAXX, RRAS, RANGAP1, CAP1, VASP, ASPHD1, CTU2, RHOG, POLD4, EIF5A, CTTN, UBTD1, MSN, UBE2J2, CORO1B, SHKBP1, RBM42, MYEOV, KCTD5, COMMD5, B4GALT2, TSPO, ANXA2, PI4K2A,
POLR2E, RNPEP, PHLDA2, ZMYND19, LMAN2, TRAPPC1, FBXL6, ALG1, PYCR3, SLC52A2, FNDC4, SNX12, PEX16, RNH1, CKAP4, PPP1R18, SLC39A13, C11orf68, TRPV2, SSNA1, CLPTM1L, TMEM115, NAT9, MLF2, YIPF2,
EMC7, SLC39A3, MAEA, FIBP, IMPDH1, OXLD1, CD151, SH3GL1, ETHE1, PLOD3, CCND1, NUDT18, ADAM15, MSANTD3, RAB11FIP5, URM1, AP2A1, CTDP1, LGALS1, ZDHHC12, SERPINB8, KLF16, GPR108, FJX1, PRR7,
SLC66A1, PPDPF, FAM50A, SYDE1, CTSZ, CDR2L, GNG11, DNAJC5, ATOSB, SLC35A2, DDX49, VEGFC, TM2D2, ZFPL1, NOC2L, RBCK1, EIF6, FOSL1, DDRGK1, EMC8, CYB561D2, MARCHF4, CCM2, PPP1CA, RAB13,
MMP24OS, DCTD, SLC10A3, VIM, TADA3, SDSL, SLC35C1, MAN1B1, MOGS, RAB34, SIGIRR, LMF2, PRELID1, CCDC85B, GJD3, OGFR, RABAC1, MRPL52, SEMA7A, DOLK, SPATA2L, MPDU1, TOR1A, CARD19, SLC39A1,
SCAF1, FPGS, TUBB3, OAZ1, CTD-2616J11.11, GET3, LOXL1, FUCA2, VOPP1, HMOX1, NCEH1, SCO2, FARSA, RIN1, HMG20B, TAF7L, SIL1, G6PC3, AHSA1, SLC38A12, GPR176, SEC14L2, GTF2E2, RELL2, ABHD14B
